Organism: Homo sapiens
Source: GenCC gene-disease validity submissions

Genes (1):
- GJC2 (gap junction protein gamma 2): strong (autosomal recessive, Labcorp Genetics (formerly Invitae)) PMID:19056803 PMID:31431325; supportive (autosomal recessive, Orphanet) PMID:19056803

Disease: hereditary spastic paraplegia 44
Identifier: MONDO:0013179
